Organism: Homo sapiens
Source: miEAA, miRWalk GO mature

microRNAs (3):
hsa-miR-335-5p hsa-miR-671-5p hsa-miR-1-3p

microRNA set: GO0030414 peptidase inhibitor activity
